Organism: Danio rerio
Source: Alliance of Genome Resources disease annotations
Evidence codes: IEA electronic annotation

Associated genes (18):
- cast (calpastatin): implicated via orthology, IEA based on CAST (Hsa)
- cat (catalase): marker via orthology, IEA based on CAT (Hsa)
- cd36 (CD36 molecule (CD36 blood group)): implicated via orthology, IEA based on CD36 (Hsa)
- cd40 (CD40 molecule, TNF receptor superfamily member 5): implicated via orthology, IEA based on CD40 (Hsa)
- cd40lg (CD40 ligand): marker via orthology, IEA based on CD40LG (Hsa)
- hbl1 (hexose-binding lectin 1): marker via orthology, IEA based on MBL2 (Hsa)
- hbl2 (hexose-binding lectin 2): marker via orthology, IEA based on MBL2 (Hsa)
- hbl4 (hexose-binding lectin 4): marker via orthology, IEA based on MBL2 (Hsa)
- mbl2 (mannose binding lectin 2): marker via orthology, IEA based on MBL2 (Hsa)
- mhc2d8.45b1 (major histocompatibility complex class II d8.45b1): implicated via orthology, IEA based on HLA-DRB1 (Hsa); IEA based on HLA-DQB1 (Hsa), HLA-DRB1 (Hsa)
- mhc2daa (major histocompatibility complex class II DAA gene): implicated via orthology, IEA based on HLA-DQA1 (Hsa)
- mhc2dab (major histocompatibility complex class II DAB gene): implicated via orthology, IEA based on HLA-DQB1 (Hsa), HLA-DRB1 (Hsa); IEA based on HLA-DRB1 (Hsa)
- mhc2dbb (major histocompatibility complex class II DBB gene): implicated via orthology, IEA based on HLA-DRB1 (Hsa); IEA based on HLA-DQB1 (Hsa), HLA-DRB1 (Hsa)
- mhc2dcb (major histocompatibility complex class II DCB gene): implicated via orthology, IEA based on HLA-DRB1 (Hsa); IEA based on HLA-DQB1 (Hsa), HLA-DRB1 (Hsa)
- mhc2dga (major histocompatibility complex class II DGA gene): implicated via orthology, IEA based on HLA-DQA1 (Hsa)
- mhc2dgb (major histocompatibility complex class II DGB gene): implicated via orthology, IEA based on HLA-DQB1 (Hsa), HLA-DRB1 (Hsa); IEA based on HLA-DRB1 (Hsa)
- si:busm1-194e12.8 (si:busm1-194e12.8): implicated via orthology, IEA based on HLA-DQA1 (Hsa)
- zgc:123107 (zgc:123107): implicated via orthology, IEA based on HLA-DQA1 (Hsa)

Further genes annotated to more specific terms (8):
- atp2b1a (ATPase plasma membrane Ca2+ transporting 1a)
- atp2b1b (ATPase plasma membrane Ca2+ transporting 1b)
- atp2b2 (ATPase plasma membrane Ca2+ transporting 2)
- atp2b3a (ATPase plasma membrane Ca2+ transporting 3a)
- atp2b3b (ATPase plasma membrane Ca2+ transporting 3b)
- atp2c1 (ATPase secretory pathway Ca2+ transporting 1)
- dsg2.1 (desmoglein 2, tandem duplicate 1)
- dsg2l (desmoglein 2 like)

Disease: pemphigus
An autoimmune disease of skin and connective tissue that is characterized by blistering of the outer layer of the skin and mucous membranes (mouth, nose, throat, eyes, and genitals), causing lesions and blisters that are easily ruptured.
Identifier: DOID:9182
Parent terms: is a autoimmune disease of skin and connective tissue; is a bullous skin disease
Child terms with annotated genes: Hailey-Hailey disease (6); pemphigus vulgaris (7)
